Transcription factor: MYCN (MYCN proto-oncogene, bHLH transcription factor)
Species: Homo sapiens
Database: TransmiR v3, literature

Activated microRNAs (30):
- hsa-mir-92b: PMID 27167114
- hsa-mir-363: PMID 20080637
- hsa-mir-106b: PMID 20080637
- hsa-mir-106a: PMID 17943719, 20080637
- hsa-mir-19b: PMID 19351822, 17943719
- hsa-mir-4295: PMID 26756701
- hsa-mir-320a: PMID 27167114
- hsa-mir-20a: PMID 19351822, 17943719
- hsa-mir-9-3: PMID 20173740
- hsa-mir-181d: PMID 27167114
- hsa-mir-92a-2: PMID 20080637
- hsa-mir-19a: feedback loop; PMID 17943719, 19351822, 20080637
- hsa-mir-2110: PMID 27167114
- hsa-mir-330: PMID 27167114
- hsa-mir-20b: PMID 20080637
- hsa-mir-181b-1: PMID 27167114
- hsa-mir-7-1: PMID 27167114
- hsa-mir-760: PMID 27167114
- hsa-mir-181a-1: PMID 27167114
- hsa-mir-18b: PMID 20080637
- hsa-mir-17: PMID 17943719, 19351822
- hsa-mir-92a-1: PMID 27167114
- hsa-mir-18a: PMID 17943719, 19351822, 20080637
- hsa-mir-92a: PMID 19351822, 17943719
- hsa-mir-7-2: PMID 27167114
- hsa-mir-181a-2: PMID 27167114
- hsa-mir-181b-2: PMID 27167114
- hsa-mir-221: PMID 17943719
- hsa-mir-887: PMID 27167114
- hsa-mir-19b-2: feedback loop; PMID 20080637

Repressed microRNAs (16):
- hsa-mir-124-1: PMID 27167114
- hsa-mir-124-3: PMID 27167114
- hsa-mir-1268a: PMID 27167114
- hsa-mir-1268b: PMID 27167114
- hsa-mir-182: PMID 23625969
- hsa-mir-183: PMID 23625969
- hsa-mir-204: BE(2)-C, ChIP; PMID 29610116
- hsa-mir-24-1: PMID 27167114
- hsa-mir-24-2: PMID 27167114
- hsa-mir-27a: PMID 27167114
- hsa-mir-27b: PMID 27167114
- hsa-mir-296: PMID 27167114
- hsa-mir-335: PMID 22382496
- hsa-mir-33a: PMID 27167114
- hsa-mir-345: PMID 27167114
- hsa-mir-96: PMID 23625969

microRNAs reported both ways (3):
- hsa-mir-1307: PMID 27167114
- hsa-mir-25: PMID 20080637, 27167114
- hsa-mir-93: PMID 20080637, 27167114

Regulated microRNAs, direction not stated (1):
- hsa-mir-421: PMID 20080624
